Organism: Homo sapiens
Source: DSigDB
Evidence: approved drug, PubChem bioassay activity

Targets (1):
- DRD1 (dopamine receptor D1)

Compound: Cidoxepin HCl
